Organism: Homo sapiens
Source: LncTarD

Targets, other relation (2):
- RXRA (retinoid X receptor alpha): Breast cancer, transcriptional regulation, prognosis; PMID 34449674
- TP53 (tumor protein p53): Breast cancer, transcriptional regulation, prognosis; PMID 34449674

Regulator (lncRNA or gene): TG2-lncRNA
